GO term: RNA splicing
Species: Mus musculus
Database: Gene Ontology annotations
Description: The process of removing sections of the primary RNA transcript to remove sequences not present in the mature form of the RNA and joining the remaining sections to form the mature form of the RNA.
Identifier: GO:0008380
Parent terms: is a RNA processing
Child terms with annotated genes: RNA splicing, via transesterification reactions (1277); RNA splicing, via endonucleolytic cleavage and ligation (13)
Aspect: biological process
Further genes annotated only to more specific terms: 1267
Evidence codes: IBA biological aspect of ancestor; IDA direct assay; IEA electronic annotation; IGI genetic interaction; IMP mutant phenotype; ISO sequence orthology; ISS sequence or structural similarity; TAS traceable author statement

Genes annotated directly (26):
- Cdk12 (cyclin dependent kinase 12): involved in, ISS; ISO
- Fus (fused in sarcoma): acts upstream of or within, IMP PMID:27378374 | involved in, IEA; ISO
- Gpatch11 (G patch domain containing 11): involved in, IMP PMID:39572588; IBA
- Hnrnpa1 (heterogeneous nuclear ribonucleoprotein A1): acts upstream of or within, IDA PMID:15798186
- Magoh (mago homolog, exon junction complex core component): involved in, IEA; IBA
- Magohb (mago homolog B, exon junction complex core component): involved in, IEA; IBA
- Mbnl1 (muscleblind like splicing regulator 1): involved in, ISS; ISO
- Ncbp2 (nuclear cap binding protein subunit 2): involved in, ISS
- Pdcd7 (programmed cell death 7): acts upstream of or within, IMP PMID:33660780
- Prmt1 (protein arginine N-methyltransferase 1): involved in, IMP PMID:30321814
- Rnu11 (U11 small nuclear RNA): acts upstream of or within, IMP PMID:33660780
- Rnu12 (RNA U12, small nuclear): acts upstream of or within, IMP PMID:33660780
- Rsrc1 (arginine/serine-rich coiled-coil 1): acts upstream of or within, ISO PMID:15798186
- Scnm1 (sodium channel modifier 1): acts upstream of or within, IMP PMID:12920299 | involved in, IEA; IBA
- Snrpf (small nuclear ribonucleoprotein polypeptide F): involved in, ISO
- Srpk2 (serine/arginine-rich protein specific kinase 2): involved in, IDA PMID:9446799; ISO
- Srrm3 (serine/arginine repetitive matrix 3): involved in, IMP PMID:36759540; ISO; IEA
- Srsf1 (serine and arginine-rich splicing factor 1): acts upstream of or within, IGI with Myl2 PMID:15652482; IGI with Srsf1 PMID:15652482; IDA PMID:15798186 | involved in, IEA
- Srsf3 (serine and arginine-rich splicing factor 3): involved in, TAS PMID:19159640
- Taf15 (TATA-box binding protein associated factor 15): acts upstream of or within, IMP (has input Gpcpd1) PMID:27378374; IMP (has input Kcnma1) PMID:27378374
- Tardbp (TAR DNA binding protein): acts upstream of or within, IMP PMID:27378374 | involved in, IEA; ISO
- Tcerg1 (transcription elongation regulator 1 (CA150)): involved in, ISO
- U2af2 (U2 small nuclear ribonucleoprotein auxiliary factor (U2AF) 2): involved in, IDA PMID:9784496; IEA
- Usb1 (U6 snRNA biogenesis 1): involved in, ISS; ISO
- Wbp11 (WW domain binding protein 11): acts upstream of or within, IDA PMID:14640981 | involved in, IBA
- Wt1 (WT1 transcription factor): involved in, IDA PMID:9784496

Genes annotated directly: involved in, IBA (5):
Rbm8a2, Rbm8a, Wbp4, Acin1, Smu1

Genes annotated directly: involved in, ISS; IEA; ISO (5):
Arvcf Ccar2 Ddx47 Luc7l3 Nrde2

Genes annotated directly: involved in, IEA (8):
Prpf18, Rnpc3, Rp9, Slu7, Snrnp27, Snrpd2, Srsf11, Zfp638

Genes annotated directly: involved in, IEA; ISO (5):
- Celf3 (CUGBP, Elav-like family member 3)
- Ddx39b (DEAD box helicase 39b)
- Ivns1abp (influenza virus NS1A binding protein)
- Scaf11 (SR-related CTD-associated factor 11)
- Srsf7 (serine and arginine-rich splicing factor 7)
